Disease: multiple epiphyseal dysplasia 4
Species: Xenopus laevis
Database: Alliance of Genome Resources disease annotations
Description: A multiple epiphyseal dysplasia that has material basis in homozygous mutation in the SLC26A2 gene on chromosome 5q32.
Identifier: DOID:0070300
Synonyms: autosomal recessive multiple epiphyseal dysplasia; EDM4; MED4; MULTIPLE EPIPHYSEAL DYSPLASIA TYPE 4; multiple epiphyseal dysplasia with bilateral patellae; multiple epiphyseal dysplasia with bilayered patellae
Parent terms: is a autosomal recessive disease; is a multiple epiphyseal dysplasia
Evidence codes: IEA electronic annotation

Associated genes (4):
- slc26a2.2.L (solute carrier family 26 (sulfate transporter), member 2, gene 2 L homeolog): implicated via orthology, IEA based on SLC26A2 (Hsa)
- slc26a2.2.S (solute carrier family 26 (sulfate transporter), member 2, gene 2 S homeolog): implicated via orthology, IEA based on SLC26A2 (Hsa)
- slc26a2.L (solute carrier family 26 member 2 L homeolog): implicated via orthology, IEA based on SLC26A2 (Hsa)
- slc26a2.S (solute carrier family 26 member 2 S homeolog): implicated via orthology, IEA based on SLC26A2 (Hsa)
